sarcomere organization
Homo sapiens, Harmonizome dataset GO Biological Process Annotations 2025

The myofibril assembly process that results in the organization of muscle actomyosin into sarcomeres. The sarcomere is the repeating unit of a myofibril in a muscle cell, composed of an array of overlapping thick and thin filaments between two adjacent Z discs. (Gene Ontology, GO_0045214)

Link: http://amigo.geneontology.org/amigo/term/GO:0045214
Set type: biological process
Association: gene-biological process associations from curated gene annotations
Measurement: association by literature curation

Genes (35):
SIX4 KRT19 WDR1 MYOZ1 TNNT2 TNNT3 TNNT1 TTR CASQ1 MYBPC2 OBSCN MYOM2 TCAP CSRP1 MYOM1 ACTN2 BMP10 LMOD2 CSRP3 TPM1 MYBPC1 MYBPH MYBPC3 FLNC ANKRD1
CAPN3 SYNPO2L MYOM3 CSRP2 MYPN MYH3 MYOZ2 FMNL3 MYH6 MYLK3
